regulation of skeletal muscle cell differentiation
Homo sapiens, Harmonizome dataset GO Biological Process Annotations 2025

Any process that modulates the frequency, rate or extent of skeletal muscle cell differentiation. (Gene Ontology, GO_2001014)

Link: http://amigo.geneontology.org/amigo/term/GO:2001014
Set type: biological process
Association: gene-biological process associations from curated gene annotations
Measurement: association by literature curation

Genes (9):
- BMAL1 (basic helix-loop-helix ARNT like 1)
- DDX17 (DEAD-box helicase 17)
- DDX5 (DEAD-box helicase 5)
- GPC1 (glypican 1)
- KLHL41 (kelch like family member 41)
- MEF2C (myocyte enhancer factor 2C)
- MYOCD (myocardin)
- NR1D2 (nuclear receptor subfamily 1 group D member 2)
- UQCC2 (ubiquinol-cytochrome c reductase complex assembly factor 2)
